int8L
Caenorhabditis elegans, WormBase anatomy annotations

Intestinal cell

Identifier: WBbt:0004348
Parent terms: is a intestinal cell

Genes expressed here (9):
- cln-3.1 (Battenin): WBPaper00027030
- elt-2 (Transcription factor elt-2): WBPaper00003129
- F53H8.3 (Major facilitator superfamily (MFS) profile domain-containing protein): WBPaper00005281
- hcp-3 (Histone H3-like centromeric protein hcp-3): uncertain, WBPaper00005281
- K04F10.2 (Protein KATNIP homolog): WBPaper00049039
- nhr-79 (Nuclear hormone receptor family member nhr-79;Nuclear receptor domain-containing protein): WBPaper00005281
- rpl-5 (Large ribosomal subunit protein uL18): WBPaper00005281
- srh-2 (G protein-coupled receptor;Serpentine Receptor, class H): WBPaper00002197
- vav-1 (Protein vav;Protein vav-1): WBPaper00026850
